Organism: Homo sapiens
Source: miEAA, KEGG mature

microRNAs (728):
hsa-let-7a-3p, hsa-let-7a-5p, hsa-let-7b-3p, hsa-let-7b-5p, hsa-let-7c-5p, hsa-let-7d-5p, hsa-let-7e-5p, hsa-let-7f-1-3p, hsa-let-7f-2-3p, hsa-let-7f-5p, hsa-let-7g-5p, hsa-let-7i-5p, hsa-miR-101-3p, hsa-miR-103a-2-5p, hsa-miR-103a-3p, hsa-miR-106a-5p, hsa-miR-106b-5p, hsa-miR-107, hsa-miR-10a-5p, hsa-miR-10b-5p, hsa-miR-1178-3p, hsa-miR-1185-1-3p, hsa-miR-1185-2-3p, hsa-miR-1200, hsa-miR-1202,
hsa-miR-122-5p, hsa-miR-1224-3p, hsa-miR-1224-5p, hsa-miR-1227-3p, hsa-miR-1228-3p, hsa-miR-1229-3p, hsa-miR-1231, hsa-miR-1233-5p, hsa-miR-1236-3p, hsa-miR-1236-5p, hsa-miR-1238-3p, hsa-miR-124-3p, hsa-miR-1247-3p, hsa-miR-1247-5p, hsa-miR-1248, hsa-miR-125b-5p, hsa-miR-1261, hsa-miR-1264, hsa-miR-1265, hsa-miR-1268a, hsa-miR-1268b, hsa-miR-1273h-3p, hsa-miR-1273h-5p, hsa-miR-1277-5p, hsa-miR-128-3p,
hsa-miR-1285-5p, hsa-miR-1286, hsa-miR-1287-3p, hsa-miR-1289, hsa-miR-129-5p, hsa-miR-1292-3p, hsa-miR-1299, hsa-miR-1304-3p, hsa-miR-1304-5p, hsa-miR-130a-3p, hsa-miR-130b-3p, hsa-miR-130b-5p, hsa-miR-132-3p, hsa-miR-1323, hsa-miR-133a-3p, hsa-miR-134-3p, hsa-miR-140-5p, hsa-miR-141-5p, hsa-miR-142-3p, hsa-miR-142-5p, hsa-miR-143-3p, hsa-miR-143-5p, hsa-miR-1470, hsa-miR-147a, hsa-miR-149-3p,
hsa-miR-152-5p, hsa-miR-155-5p, hsa-miR-15a-5p, hsa-miR-15b-5p, hsa-miR-16-2-3p, hsa-miR-16-5p, hsa-miR-17-5p, hsa-miR-181a-5p, hsa-miR-181d-5p, hsa-miR-182-3p, hsa-miR-1827, hsa-miR-183-5p, hsa-miR-185-5p, hsa-miR-187-5p, hsa-miR-188-5p, hsa-miR-18a-5p, hsa-miR-18b-5p, hsa-miR-190a-3p, hsa-miR-1910-3p, hsa-miR-193b-3p, hsa-miR-193b-5p, hsa-miR-194-5p, hsa-miR-195-3p, hsa-miR-195-5p, hsa-miR-196a-3p,
hsa-miR-196a-5p, hsa-miR-197-3p, hsa-miR-1976, hsa-miR-19b-3p, hsa-miR-200b-3p, hsa-miR-200c-3p, hsa-miR-203b-3p, hsa-miR-204-5p, hsa-miR-2053, hsa-miR-20a-3p, hsa-miR-20a-5p, hsa-miR-20b-5p, hsa-miR-21-5p, hsa-miR-211-5p, hsa-miR-2110, hsa-miR-2115-3p, hsa-miR-2115-5p, hsa-miR-2117, hsa-miR-214-3p, hsa-miR-214-5p, hsa-miR-216a-5p, hsa-miR-216b-5p, hsa-miR-218-5p, hsa-miR-219a-5p, hsa-miR-221-5p,
hsa-miR-223-5p, hsa-miR-224-5p, hsa-miR-2276-3p, hsa-miR-2278, hsa-miR-2355-5p, hsa-miR-2392, hsa-miR-24-3p, hsa-miR-25-3p, hsa-miR-26b-5p, hsa-miR-27b-3p, hsa-miR-296-3p, hsa-miR-297, hsa-miR-298, hsa-miR-29b-1-5p, hsa-miR-300, hsa-miR-301a-3p, hsa-miR-301b-3p, hsa-miR-302c-5p, hsa-miR-3064-3p, hsa-miR-3065-3p, hsa-miR-30a-5p, hsa-miR-30b-3p, hsa-miR-3120-5p, hsa-miR-3123, hsa-miR-3124-3p,
hsa-miR-3128, hsa-miR-3129-3p, hsa-miR-3135b, hsa-miR-3143, hsa-miR-3147, hsa-miR-3149, hsa-miR-3150a-3p, hsa-miR-3150b-3p, hsa-miR-3151-5p, hsa-miR-3156-3p, hsa-miR-3158-5p, hsa-miR-3160-3p, hsa-miR-3161, hsa-miR-3165, hsa-miR-3166, hsa-miR-3170, hsa-miR-3174, hsa-miR-3182, hsa-miR-3184-3p, hsa-miR-3187-3p, hsa-miR-3189-5p, hsa-miR-3191-5p, hsa-miR-3192-5p, hsa-miR-3198, hsa-miR-3199,
hsa-miR-32-3p, hsa-miR-32-5p, hsa-miR-329-3p, hsa-miR-330-3p, hsa-miR-335-5p, hsa-miR-337-3p, hsa-miR-339-5p, hsa-miR-340-5p, hsa-miR-342-5p, hsa-miR-34a-5p, hsa-miR-34b-3p, hsa-miR-34c-5p, hsa-miR-361-5p, hsa-miR-3612, hsa-miR-3613-3p, hsa-miR-3619-5p, hsa-miR-362-3p, hsa-miR-3620-3p, hsa-miR-363-5p, hsa-miR-3652, hsa-miR-365a-5p, hsa-miR-365b-5p, hsa-miR-3662, hsa-miR-3663-5p, hsa-miR-3664-5p,
hsa-miR-3665, hsa-miR-3666, hsa-miR-3671, hsa-miR-3675-3p, hsa-miR-3679-3p, hsa-miR-3680-3p, hsa-miR-3680-5p, hsa-miR-3682-5p, hsa-miR-3689a-3p, hsa-miR-3689b-3p, hsa-miR-3689c, hsa-miR-3689d, hsa-miR-3690, hsa-miR-3691-3p, hsa-miR-3692-3p, hsa-miR-370-3p, hsa-miR-371a-5p, hsa-miR-371b-5p, hsa-miR-372-5p, hsa-miR-373-5p, hsa-miR-374c-5p, hsa-miR-375-3p, hsa-miR-376a-3p, hsa-miR-376b-3p, hsa-miR-376b-5p,
hsa-miR-376c-3p, hsa-miR-376c-5p, hsa-miR-377-3p, hsa-miR-377-5p, hsa-miR-378a-3p, hsa-miR-378b, hsa-miR-378c, hsa-miR-378d, hsa-miR-378e, hsa-miR-378f, hsa-miR-378h, hsa-miR-378i, hsa-miR-381-3p, hsa-miR-383-3p, hsa-miR-384, hsa-miR-3912-5p, hsa-miR-3915, hsa-miR-3922-5p, hsa-miR-3924, hsa-miR-3927-3p, hsa-miR-3928-3p, hsa-miR-3940-5p, hsa-miR-3941, hsa-miR-3942-5p, hsa-miR-3944-5p,
hsa-miR-3972, hsa-miR-3973, hsa-miR-409-3p, hsa-miR-411-5p, hsa-miR-422a, hsa-miR-424-5p, hsa-miR-4252, hsa-miR-4254, hsa-miR-4263, hsa-miR-4267, hsa-miR-4268, hsa-miR-4269, hsa-miR-4271, hsa-miR-4273, hsa-miR-4279, hsa-miR-4280, hsa-miR-4281, hsa-miR-4282, hsa-miR-4284, hsa-miR-4287, hsa-miR-4288, hsa-miR-429, hsa-miR-4294, hsa-miR-4295, hsa-miR-4301,
hsa-miR-4306, hsa-miR-4309, hsa-miR-4318, hsa-miR-4324, hsa-miR-4328, hsa-miR-433-3p, hsa-miR-4418, hsa-miR-4422, hsa-miR-4423-5p, hsa-miR-4425, hsa-miR-4430, hsa-miR-4435, hsa-miR-4436b-5p, hsa-miR-4438, hsa-miR-4445-5p, hsa-miR-4446-5p, hsa-miR-4447, hsa-miR-4451, hsa-miR-4455, hsa-miR-4458, hsa-miR-4464, hsa-miR-4468, hsa-miR-4469, hsa-miR-4472, hsa-miR-4476,
hsa-miR-4477a, hsa-miR-4477b, hsa-miR-4480, hsa-miR-4484, hsa-miR-4487, hsa-miR-449a, hsa-miR-449b-5p, hsa-miR-4500, hsa-miR-4505, hsa-miR-4507, hsa-miR-450a-2-3p, hsa-miR-450b-5p, hsa-miR-4514, hsa-miR-452-5p, hsa-miR-4524a-3p, hsa-miR-4524a-5p, hsa-miR-4524b-3p, hsa-miR-4524b-5p, hsa-miR-4527, hsa-miR-4533, hsa-miR-4534, hsa-miR-4537, hsa-miR-4539, hsa-miR-454-3p, hsa-miR-455-3p,
hsa-miR-4635, hsa-miR-4638-3p, hsa-miR-4643, hsa-miR-4644, hsa-miR-4645-3p, hsa-miR-4645-5p, hsa-miR-4651, hsa-miR-4652-3p, hsa-miR-4664-5p, hsa-miR-4666a-3p, hsa-miR-4666a-5p, hsa-miR-4667-3p, hsa-miR-4668-5p, hsa-miR-4673, hsa-miR-4676-3p, hsa-miR-4676-5p, hsa-miR-4677-3p, hsa-miR-4679, hsa-miR-4680-5p, hsa-miR-4684-5p, hsa-miR-4685-3p, hsa-miR-4689, hsa-miR-4692, hsa-miR-4693-5p, hsa-miR-4701-5p,
hsa-miR-4703-5p, hsa-miR-4704-5p, hsa-miR-4705, hsa-miR-4707-5p, hsa-miR-4708-5p, hsa-miR-4709-3p, hsa-miR-4715-3p, hsa-miR-4716-5p, hsa-miR-4719, hsa-miR-4720-5p, hsa-miR-4722-5p, hsa-miR-4725-3p, hsa-miR-4727-5p, hsa-miR-4728-5p, hsa-miR-4731-5p, hsa-miR-4732-3p, hsa-miR-4733-5p, hsa-miR-4735-3p, hsa-miR-4735-5p, hsa-miR-4738-3p, hsa-miR-4748, hsa-miR-4749-3p, hsa-miR-4751, hsa-miR-4753-3p, hsa-miR-4753-5p,
hsa-miR-4755-3p, hsa-miR-4755-5p, hsa-miR-4756-3p, hsa-miR-4758-3p, hsa-miR-4762-5p, hsa-miR-4764-5p, hsa-miR-4765, hsa-miR-4768-3p, hsa-miR-4768-5p, hsa-miR-4769-3p, hsa-miR-4770, hsa-miR-4771, hsa-miR-4772-3p, hsa-miR-4775, hsa-miR-4776-3p, hsa-miR-4777-5p, hsa-miR-4778-3p, hsa-miR-4781-3p, hsa-miR-4782-3p, hsa-miR-4784, hsa-miR-4787-5p, hsa-miR-4789-5p, hsa-miR-4793-3p, hsa-miR-4799-3p, hsa-miR-4799-5p,
hsa-miR-4802-3p, hsa-miR-4803, hsa-miR-484, hsa-miR-491-5p, hsa-miR-494-3p, hsa-miR-495-5p, hsa-miR-497-5p, hsa-miR-498-5p, hsa-miR-5001-3p, hsa-miR-5002-5p, hsa-miR-5006-3p, hsa-miR-5006-5p, hsa-miR-500a-3p, hsa-miR-501-3p, hsa-miR-5011-5p, hsa-miR-502-3p, hsa-miR-503-5p, hsa-miR-504-3p, hsa-miR-507, hsa-miR-508-3p, hsa-miR-508-5p, hsa-miR-5087, hsa-miR-5088-3p, hsa-miR-5089-3p, hsa-miR-5089-5p,
hsa-miR-509-3-5p, hsa-miR-509-5p, hsa-miR-510-3p, hsa-miR-510-5p, hsa-miR-511-3p, hsa-miR-512-5p, hsa-miR-513a-5p, hsa-miR-513b-5p, hsa-miR-514a-5p, hsa-miR-515-5p, hsa-miR-516a-3p, hsa-miR-516b-3p, hsa-miR-5186, hsa-miR-518d-5p, hsa-miR-518e-5p, hsa-miR-518f-5p, hsa-miR-5193, hsa-miR-5197-3p, hsa-miR-5197-5p, hsa-miR-519a-3p, hsa-miR-519a-5p, hsa-miR-519b-3p, hsa-miR-519b-5p, hsa-miR-519c-3p, hsa-miR-519c-5p,
hsa-miR-519d-3p, hsa-miR-519d-5p, hsa-miR-519e-5p, hsa-miR-520c-5p, hsa-miR-520g-5p, hsa-miR-522-5p, hsa-miR-523-5p, hsa-miR-526a-5p, hsa-miR-541-5p, hsa-miR-542-3p, hsa-miR-544a, hsa-miR-544b, hsa-miR-548a-5p, hsa-miR-548ab, hsa-miR-548ad-5p, hsa-miR-548ae-5p, hsa-miR-548ak, hsa-miR-548am-5p, hsa-miR-548ap-5p, hsa-miR-548aq-5p, hsa-miR-548ar-5p, hsa-miR-548as-5p, hsa-miR-548au-3p, hsa-miR-548au-5p, hsa-miR-548ay-5p,
hsa-miR-548b-5p, hsa-miR-548bb-5p, hsa-miR-548c-3p, hsa-miR-548c-5p, hsa-miR-548d-5p, hsa-miR-548h-5p, hsa-miR-548i, hsa-miR-548j-5p, hsa-miR-548o-3p, hsa-miR-548o-5p, hsa-miR-548q, hsa-miR-548s, hsa-miR-548u, hsa-miR-548w, hsa-miR-548y, hsa-miR-549a-3p, hsa-miR-551b-5p, hsa-miR-552-3p, hsa-miR-557, hsa-miR-5571-3p, hsa-miR-5579-3p, hsa-miR-558, hsa-miR-5580-3p, hsa-miR-5582-5p, hsa-miR-5583-5p,
hsa-miR-5584-3p, hsa-miR-5585-3p, hsa-miR-5586-3p, hsa-miR-5587-3p, hsa-miR-5588-5p, hsa-miR-5589-3p, hsa-miR-5589-5p, hsa-miR-559, hsa-miR-5590-3p, hsa-miR-561-5p, hsa-miR-562, hsa-miR-567, hsa-miR-568, hsa-miR-5690, hsa-miR-5693, hsa-miR-5695, hsa-miR-5697, hsa-miR-5698, hsa-miR-5699-5p, hsa-miR-5739, hsa-miR-574-5p, hsa-miR-575, hsa-miR-576-5p, hsa-miR-578, hsa-miR-5787,
hsa-miR-585-3p, hsa-miR-587, hsa-miR-588, hsa-miR-589-3p, hsa-miR-590-3p, hsa-miR-590-5p, hsa-miR-591, hsa-miR-597-3p, hsa-miR-599, hsa-miR-603, hsa-miR-606, hsa-miR-607, hsa-miR-6078, hsa-miR-608, hsa-miR-6086, hsa-miR-6088, hsa-miR-6124, hsa-miR-6128, hsa-miR-6131, hsa-miR-6134, hsa-miR-615-3p, hsa-miR-616-5p, hsa-miR-6165, hsa-miR-618, hsa-miR-619-5p,
hsa-miR-621, hsa-miR-623, hsa-miR-627-3p, hsa-miR-628-3p, hsa-miR-632, hsa-miR-645, hsa-miR-646, hsa-miR-6499-3p, hsa-miR-650, hsa-miR-6501-5p, hsa-miR-6503-5p, hsa-miR-6504-3p, hsa-miR-6506-5p, hsa-miR-6509-3p, hsa-miR-6509-5p, hsa-miR-6510-3p, hsa-miR-6511a-5p, hsa-miR-6512-3p, hsa-miR-6514-3p, hsa-miR-6514-5p, hsa-miR-6516-5p, hsa-miR-652-3p, hsa-miR-653-5p, hsa-miR-655-3p, hsa-miR-656-3p,
hsa-miR-657, hsa-miR-660-3p, hsa-miR-665, hsa-miR-670-3p, hsa-miR-670-5p, hsa-miR-6715b-5p, hsa-miR-6720-5p, hsa-miR-6721-5p, hsa-miR-6722-5p, hsa-miR-6728-3p, hsa-miR-6737-5p, hsa-miR-6738-3p, hsa-miR-6741-5p, hsa-miR-6742-5p, hsa-miR-6745, hsa-miR-6747-3p, hsa-miR-6747-5p, hsa-miR-6749-3p, hsa-miR-6749-5p, hsa-miR-6752-5p, hsa-miR-6753-3p, hsa-miR-6756-5p, hsa-miR-6757-3p, hsa-miR-6758-5p, hsa-miR-676-5p,
hsa-miR-6763-3p, hsa-miR-6763-5p, hsa-miR-6766-3p, hsa-miR-6766-5p, hsa-miR-6768-3p, hsa-miR-6771-3p, hsa-miR-6776-3p, hsa-miR-6776-5p, hsa-miR-6777-3p, hsa-miR-6778-3p, hsa-miR-6778-5p, hsa-miR-6779-5p, hsa-miR-6780a-5p, hsa-miR-6780b-5p, hsa-miR-6785-5p, hsa-miR-6789-3p, hsa-miR-6790-3p, hsa-miR-6791-3p, hsa-miR-6793-3p, hsa-miR-6793-5p, hsa-miR-6796-5p, hsa-miR-6799-5p, hsa-miR-6800-3p, hsa-miR-6804-3p, hsa-miR-6804-5p,
hsa-miR-6807-5p, hsa-miR-6809-3p, hsa-miR-6810-5p, hsa-miR-6811-3p, hsa-miR-6812-5p, hsa-miR-6817-3p, hsa-miR-6817-5p, hsa-miR-6819-5p, hsa-miR-6821-3p, hsa-miR-6823-5p, hsa-miR-6826-5p, hsa-miR-6829-3p, hsa-miR-6831-5p, hsa-miR-6832-3p, hsa-miR-6832-5p, hsa-miR-6833-3p, hsa-miR-6835-3p, hsa-miR-6838-5p, hsa-miR-6841-5p, hsa-miR-6842-5p, hsa-miR-6847-3p, hsa-miR-6849-3p, hsa-miR-6851-5p, hsa-miR-6854-5p, hsa-miR-6855-5p,
hsa-miR-6856-5p, hsa-miR-6857-5p, hsa-miR-6858-3p, hsa-miR-6858-5p, hsa-miR-6865-3p, hsa-miR-6866-3p, hsa-miR-6867-3p, hsa-miR-6867-5p, hsa-miR-6868-5p, hsa-miR-6869-5p, hsa-miR-6871-3p, hsa-miR-6872-3p, hsa-miR-6873-3p, hsa-miR-6875-3p, hsa-miR-6876-5p, hsa-miR-6879-3p, hsa-miR-6880-5p, hsa-miR-6881-3p, hsa-miR-6882-5p, hsa-miR-6883-5p, hsa-miR-6884-3p, hsa-miR-6887-3p, hsa-miR-6888-3p, hsa-miR-6890-3p, hsa-miR-6890-5p,
hsa-miR-6893-3p, hsa-miR-7-5p, hsa-miR-7106-5p, hsa-miR-7107-3p, hsa-miR-711, hsa-miR-7110-3p, hsa-miR-7110-5p, hsa-miR-7113-3p, hsa-miR-7151-3p, hsa-miR-7154-3p, hsa-miR-7156-5p, hsa-miR-7158-3p, hsa-miR-7161-5p, hsa-miR-7162-5p, hsa-miR-744-3p, hsa-miR-759, hsa-miR-761, hsa-miR-765, hsa-miR-766-3p, hsa-miR-7703, hsa-miR-7705, hsa-miR-7847-3p, hsa-miR-7856-5p, hsa-miR-7975, hsa-miR-7977,
hsa-miR-802, hsa-miR-8052, hsa-miR-8055, hsa-miR-8066, hsa-miR-8068, hsa-miR-8073, hsa-miR-8074, hsa-miR-8082, hsa-miR-8084, hsa-miR-8087, hsa-miR-8485, hsa-miR-873-5p, hsa-miR-874-5p, hsa-miR-875-3p, hsa-miR-875-5p, hsa-miR-877-3p, hsa-miR-888-3p, hsa-miR-890, hsa-miR-892a, hsa-miR-892c-3p, hsa-miR-9-5p, hsa-miR-92a-2-5p, hsa-miR-92a-3p, hsa-miR-93-5p, hsa-miR-942-3p,
hsa-miR-95-5p, hsa-miR-98-3p, hsa-miR-98-5p

microRNA set: Retinol metabolism
